Organism: Homo sapiens
Source: Enrichr library PFOCR Pathways 2023
Set type: genes read from a pathway figure of a published paper
Resource: https://pfocr.wikipathways.org/

Genes (12):
- BDNF (brain derived neurotrophic factor)
- CRK (CRK proto-oncogene, adaptor protein)
- GRB2 (growth factor receptor bound protein 2)
- GSK3B (glycogen synthase kinase 3 beta)
- HRAS (HRas proto-oncogene, GTPase)
- MAP2K1 (mitogen-activated protein kinase kinase 1)
- MAP2K7 (mitogen-activated protein kinase kinase 7)
- MAPK1 (mitogen-activated protein kinase 1)
- MAPK10 (mitogen-activated protein kinase 10)
- MAPK11 (mitogen-activated protein kinase 11)
- MAPK14 (mitogen-activated protein kinase 14)
- TP53 (tumor protein p53)

Gene set: PMC6521881 F2
Study: PMC6521881
